atm signaling pathway
Homo sapiens, Harmonizome dataset Biocarta Pathways

The ataxia telangiectasia-mutated (ATM) serine/threonine kinase mediated signaling plays a major role in the response to DNA double strand breaks (DSB). Following lesion sensing by the MRN complex, ATM gets activated. Active ATM phosphorylates itself and targets resulting in triggering of DNA repair, cell cycle checkpoint and signaling pathways. While ATM signaling is best documented for its role in DSB responses, evidence accumulates that it functions in a range of other, DNA damage unrelated, responses. (Pathway Ontology, PW_0001361)

Link: http://cgap.nci.nih.gov/Pathways/BioCarta/h_atmPathway
Set type: pathway
Association: protein-pathway associations from curated pathways
Measurement: association by literature curation

Genes (18):
CHEK1, MDM2, MAPK8, GADD45A, JUN, TP73, RELA, RAD51, NFKBIA, TREX1, ABL1, TP53, ATR, ATM, BRCA1, CHEK2, RPA1, RBBP8
